Organism: Mus musculus
Source: Enrichr library MGI Mammalian Phenotype Level 4 2024
Set type: genes associated with a phenotype
Resource: http://www.informatics.jax.org/

Genes (9):
Braf, Cdkn2c, Dkc1, Hmgn1, Men1, Nf1, Pten, Rb1, Ret

Gene set: Increased Pheochromocytoma Incidence MP:0002050
